Organism: Rattus norvegicus
Source: Rat Genome Database disease ontology annotations
Evidence codes: ISO sequence orthology

Genes annotated directly (2):
- Chd7 (chromodomain helicase DNA binding protein 7): ISO from ClinVar PMID:21554267
- Colec11 (collectin sub-family member 11): ISO from ClinVar PMID:25741868

Further genes annotated to more specific terms (3):
Slc26a2, Masp1, Colec10

Disease: 3MC syndrome
A syndrome characterized by blepharophimosis, blepharoptosis, highly arched eyebrows hypertelorism, cleft lip and palate, postnatal growth deficiency, cognitive impairment, hearing loss and, in a smaller percentage of cases, craniosynostosis, radioulnar synostosis and genital and vesicorenal anomalies. It encompasses four disorders that were previously designated the Malpuech, Michels, Mingarelli and Carnevale syndromes.
Identifier: DOID:0060225
Synonyms: craniofacial-ulnar-renal syndrome; Malpuech-Michels-Mingarelli-Carnevale syndrome
Parent terms: is a autosomal recessive disease; is a syndrome; is a Multiple Abnormalities; is a Craniofacial Abnormalities
Child terms with annotated genes: 3MC syndrome 1 (2); 3MC syndrome 2 (3); 3MC syndrome 3 (3)
